GO term: mitochondrial membrane fission
Species: Caenorhabditis elegans
Database: Gene Ontology annotations
Description: A process that is carried out at the cellular level which results in the separation of a single continuous mitochondrial membrane into two membranes and contributes to mitochondrial fission.
Identifier: GO:0090149
Synonyms: membrane fission involved in mitochondrial fission; mitochondrial membrane scission
Parent terms: is a membrane fission; part of mitochondrial fission
Aspect: biological process
Evidence codes: IEA electronic annotation

Genes annotated directly (1):
- slc-25A46 (Solute carrier family 25 member 46): involved in, IEA
